ginsenoside Rg1
Homo sapiens, Harmonizome dataset CTD Gene-Chemical Interactions

A ginsenoside found in Panax ginseng and Panax japonicus var. major that is dammarane which is substituted by hydroxy groups at the 3beta, 6alpha, 12beta and 20 pro-S positions, in which the hydroxy groups at positions 6 and 20 have been converted to the corresponding beta-D-glucopyranosides, and in which a double bond has been introduced at the 24-25 position. (Chemical Entities of Biological Interest Ontology, CHEBI_67987)

Link: http://ctdbase.org/detail.go?type=chem&acc=C035054
Set type: chemical
Association: gene-chemical associations by manual literature curation
Measurement: association by literature curation

Genes (13):
- PGR (progesterone receptor)
- ACHE (acetylcholinesterase (Yt blood group))
- CDK2 (cyclin dependent kinase 2)
- CDKN1A (cyclin dependent kinase inhibitor 1A)
- CCNE1 (cyclin E1)
- NFE2L2 (NFE2 like bZIP transcription factor 2)
- LPL (lipoprotein lipase)
- APP (amyloid beta precursor protein)
- MAPK1 (mitogen-activated protein kinase 1)
- KCNH2 (potassium voltage-gated channel subfamily H member 2)
- MAPK3 (mitogen-activated protein kinase 3)
- NFKBIA (NFKB inhibitor alpha)
- BAD (BCL2 associated agonist of cell death)
